Organism: Homo sapiens
Source: Alliance of Genome Resources disease annotations
Evidence codes: IAGP association of genotype and phenotype

Associated genes (4):
- HLA-DQB1 (major histocompatibility complex, class II, DQ beta 1): implicated, IAGP PMID:22291608; IAGP PMID:10931389
- CTLA4 (cytotoxic T-lymphocyte associated protein 4): implicated, IAGP PMID:19020530
- TNFRSF13B (TNF receptor superfamily member 13B): implicated, IAGP
- ICOS (inducible T cell costimulator): implicated, IAGP PMID:19020530

Disease: immunoglobulin alpha deficiency
A B cell deficiency that is an autosomal recessive disorder that has material basis in mutation in the IgA (CD79 alpha) antigen receptor.
Identifier: DOID:0060025
Synonyms: gamma-A-globulin deficiency; IgA deficiencies; IgA deficiency
Parent terms: is a autosomal recessive disease; is a dysgammaglobulinemia; is a B cell deficiency
